Relations of Saccharomyces cerevisiae PET117 in curated interaction databases, through Pathway Commons

PET117 interacts with CCR4 (BioGRID) [PMID 29158339]; COX15 (BioGRID) [PMID 27998984]; COX20 (BioGRID) [PMID 27550809]; NAB2 (BioGRID) [PMID 19840948].